Organism: Homo sapiens
Source: miEAA, NPInter mature

microRNAs (36):
hsa-miR-1226-3p, hsa-miR-1272, hsa-miR-1276, hsa-miR-1323, hsa-miR-136-3p, hsa-miR-16-2-3p, hsa-miR-187-3p, hsa-miR-188-3p, hsa-miR-195-3p, hsa-miR-2054, hsa-miR-216b-5p, hsa-miR-297, hsa-miR-3065-3p, hsa-miR-3149, hsa-miR-3163, hsa-miR-323a-3p, hsa-miR-335-3p, hsa-miR-4263, hsa-miR-4272, hsa-miR-4282, hsa-miR-4311, hsa-miR-493-3p, hsa-miR-495-3p, hsa-miR-511-5p, hsa-miR-526b-3p,
hsa-miR-545-3p, hsa-miR-548c-3p, hsa-miR-548g-3p, hsa-miR-548o-3p, hsa-miR-583, hsa-miR-586, hsa-miR-647, hsa-miR-6835-3p, hsa-miR-708-3p, hsa-miR-9-3p, hsa-miR-935

microRNA set: TMCO1
